Compound: SB-258719
Species: Homo sapiens
Database: DSigDB
Evidence: PubChem bioassay activity

Targets (1):
- HTR7 (5-hydroxytryptamine receptor 7)
